Disease: multiple mitochondrial dysfunctions syndrome 6
Species: Homo sapiens
Database: Rat Genome Database disease ontology annotations
Description: A multiple mitochondrial dysfunctions syndrome that is characterized by hypotonia, inability to walk, poor speech, intellectual disability, and motor abnormalities, such as ataxia, dystonia, and spasticity with onset in early childhood and has material basis in autosomal recessive homozygous or compound heterozygous mutation in the PMPCB gene on chromosome 7q22.
Identifier: DOID:0070332
Synonyms: MMDS6; PMPCB-related condition; PMPCB-related mitochondrial disorder
Parent terms: is a autosomal recessive disease; is a multiple mitochondrial dysfunctions syndrome
Evidence codes: IAGP association of genotype and phenotype

Genes annotated directly (1):
- PMPCB (peptidase, mitochondrial processing subunit beta): IAGP from ClinVar; IAGP from OMIM; IAGP from ClinVar PMID:25741868; 1 more
